Organism: Homo sapiens
Source: Probes & Drugs

Targets (5):
- CLK2 (CDC like kinase 2): inhibitor; biochemical pActivity 7.64
- CLK4 (CDC like kinase 4): inhibitor; biochemical pActivity 8.4
- DYRK1B (dual specificity tyrosine phosphorylation regulated kinase 1B): inhibitor; biochemical pActivity 8.15
- CLK1 (CDC like kinase 1): inhibitor; biochemical pActivity 8.7
- DYRK1A (dual specificity tyrosine phosphorylation regulated kinase 1A): inhibitor; biochemical pActivity 8.4

Compound: ML315 Analog
